Organism: Homo sapiens
Source: Probes & Drugs

Targets (5):
- GAA (alpha glucosidase): biochemical pActivity 4.25
- MAPT (microtubule associated protein tau): biochemical pActivity 6.9
- TGR: biochemical pActivity 4.4
- TSHR (thyroid stimulating hormone receptor): biochemical pActivity 4.7
- IMPA1 (inositol monophosphatase 1): biochemical pActivity 5.5

Compound: PD230109
